# dorsal longitudinal indirect flight muscle

Organism: Drosophila melanogaster
Source: FlyBase phenotype annotations (phenotypic class, or the anatomical structure affected)

Indirect flight muscle that extends anterioposteriorly, along the full length of the thorax (Dickinson and Tu, 1997). There are six of these muscles on each side, each with a single muscle cell (Dickinson and Tu, 1997). They have anterior attachment sites across the anterior and dorsal tergum and posterior attachment sites in the postnotum (Miyan and Ewing 1985). It functions to depress the wings by longitudinal arching of the scutum (Miller, 1950).

Genes whose perturbation gives this phenotype (1):
- Sh (Shaker): Sh<5> PMID:37487086

Further genes annotated to more specific terms (53):
- Act88F (Actin 88F)
- amx (almondex)
- ap (apterous)
- Atpalpha (Na pump alpha subunit)
- br (broad)
- cac (cacophony)
- CanB2 (Calcineurin B2)
- ChAT (Choline acetyltransferase)
- comt (comatose)
- dao (down and out)
- ebd1 (earthbound 1)
- ebd2 (earthbound 2)
- ewg (erect wing)
- fln (flightin)
- Flutter (Flutter)
- flw (flapwing)
- ifm(2)RS1
- ifm(2)RS2
- ifm(2)RS3
- ifm(2)RS4
- ifm(2)RS5
- ifm(2)RS6
- ifm(2)RU3 (indirect flight muscle (2) RU3)
- ifm(2)RU4 (indirect flight muscle (2) RU4)
- ifm(2)RU5 (indirect flight muscle (2) RU5)
- ifm(2)RU6 (indirect flight muscle (2) RU6)
- ifm(2)RU7 (indirect flight muscle (2) RU7)
- ifm(2)RU8 (indirect flight muscle (2) RU8)
- Mef2 (Myocyte enhancer factor 2)
- Mhc (Myosin heavy chain)
- mib2 (mind bomb 2)
- myd (mayday)
- mys (myospheroid)
- N (Notch)
- para (paralytic)
- Pink1 (PTEN-induced putative kinase 1)
- Scgdelta (Sarcoglycan delta)
- sei (seizure)
- SERCA (Sarco/endoplasmic reticulum Ca(2+)-ATPase)
- sgll (sugarlethal)
- shakB (shaking B)
- Smn (survival motor neuron)
- Sod1 (Superoxide dismutase 1)
- Sply (Sphingosine-1-phosphate lyase)
- sr (stripe)
- stmA (stambha A)
- twi (twist)
- up (upheld)
- ush (u-shaped)
- VAChT (Vesicular acetylcholine transporter)
- vg (vestigial)
- vtw (vertical wings)
- wupA (wings up A)

Identifier: FBbt:00058883
Synonyms: DLM; dorsal longitudinal muscle; dorsal medial indirect flight muscle; dorsal medial muscle; dorsal median muscle; dorso-longitudinal muscle
Parent terms: is a flight power muscle
Child terms with annotated genes: dorsal longitudinal indirect flight muscle cell (53); dorsal longitudinal indirect flight muscle 45a (3); dorsal longitudinal indirect flight muscle 45b (3); dorsal longitudinal indirect flight muscle 45c (4); dorsal longitudinal indirect flight muscle 45d (4); dorsal longitudinal indirect flight muscle 45e (4); dorsal longitudinal indirect flight muscle 45f (4)
